# Znf385a (zinc finger protein 385A)

Organism: Mus musculus
Source: TFLink, small-scale evidence

Targets (2):
- Trp53 (transformation related protein 53): inferred by curator [TRRUST]; PMID 29087512, 17719541, 21402775
- Cebpa (CCAAT/enhancer binding protein alpha): inferred by curator [TRRUST]; PMID 18418387, 29087512
